Organism: Homo sapiens
Source: Human Phenotype Ontology gene annotations

Genes with this phenotype in their diseases (9):
- CARMIL2 (capping protein regulator and myosin 1 linker 2): severe combined immunodeficiency due to CARMIL2 deficiency (OMIM:618131)
- CASP8 (caspase 8): autoimmune lymphoproliferative syndrome type 2B (OMIM:607271, 2/2)
- CD40LG (CD40 ligand): hyper-IgM syndrome type 1 (OMIM:308230)
- EPG5 (ectopic P-granules 5 autophagy tethering factor): Vici syndrome (OMIM:242840)
- LEP (leptin): Obesity due to congenital leptin deficiency (ORPHA:66628, very frequent)
- LEPR (leptin receptor): Obesity due to leptin receptor gene deficiency (ORPHA:179494, very frequent)
- MAGT1 (magnesium transporter 1): X-linked immunodeficiency with magnesium defect, Epstein-Barr virus infection and neoplasia (OMIM:300853)
- RNU4ATAC (RNA, U4atac small nuclear): Roifman syndrome (ORPHA:353298)
- TGFB1 (transforming growth factor beta 1): inflammatory bowel disease, immunodeficiency, and encephalopathy (OMIM:618213)

Phenotype: Decreased T cell activation
Decreased or impaired activation of T cells in response to a mitogen, cytokine, chemokine, cellular ligand, or an antigen for which it is specific.
Identifier: HP:0005419
Synonyms: Decreased T lymphocyte activation; Decreased T-cell activation; Decreased T-lymphocyte activation; Defective T cell activation; Profound depletion of T4+ lymphocytes
Parent terms: is a Abnormal T cell activation
